SLC26A1 (Homo sapiens): relations recorded in curated interaction databases

SLC26A1 interacts with ALYREF (HPRD) [PMID 11979277]; CCL14 (HPRD) [PMID 15338056]; DCAKD (BioGRID) [PMID 33961781]; DDX39B (HPRD) [PMID 14667819]; EXOSC9 (HPRD) [PMID 14667819]; HIPK2 (HPRD) [PMID 14667819]; HNF4A (BIND) [PMID 14988562]; KLK6 (IntAct) [PMID 32814053]; LRRC15 (BioGRID) [PMID 33961781]; RHOU (BioGRID) [PMID 26598620]; SARNP (HPRD) [PMID 15338056]; ST6GAL2 (IntAct/BioGRID) [PMID 32296183]; THOC1 (HPRD) [PMID 11979277]; THOC2 (HPRD) [PMID 11979277]; THOC3 (HPRD) [PMID 11979277]; VIRMA (BioGRID) [PMID 29507755].